# cholesterol binding (GO:0015485)

Organism: Caenorhabditis elegans
Source: WormEnrichr library Coexpression Predicted GO Molecular Function 2018
Set type: genes predicted for the term from their co-expression with genes already linked to it

Genes (65):
- ace-3 (Carboxylic ester hydrolase)
- ags-3 (Activator of G protein signaling;TPR_REGION domain-containing protein;Tetratricopeptide repeat protein 28)
- anmt-1 (Nicotinamide N-methyltransferase)
- arx-3 (Actin-related protein 2/3 complex subunit)
- bli-5 (Kunitz-type protein bli-5)
- C27F2.4 (Methyltransferase BUD23)
- C36E6.2 (Nbr1 FW domain-containing protein)
- C53A5.17 (tRNA (guanine(37)-N(1))-methyltransferase)
- cap-1 (F-actin-capping protein subunit alpha)
- cap-2 (F-actin-capping protein subunit beta)
- ceh-88 (Homeobox domain-containing protein)
- cnb-1 (EF-hand domain-containing protein;Protein phosphatase 2B regulatory subunit cnb-1)
- dsh-1 (DiSHevelled related)
- eat-16 (RGS domain-containing protein;Regulator of G-protein signaling 7)
- egl-9 (Hypoxia-inducible factor prolyl hydroxylase)
- ekl-4 (DNA methyltransferase 1-associated protein 1)
- epc-1 (Enhancer of polycomb-like protein)
- epg-9 (Autophagy-related protein 101)
- F54E7.9 (N-terminal methionine N(alpha)-acetyltransferase NatE)
- fkb-1 (peptidylprolyl isomerase)
- fos-1 (Transcription factor fos-1)
- fox-1 (Sex determination protein fox-1)
- glr-5 (GLutamate Receptor family (AMPA))
- gnrr-2 (G-protein coupled receptors family 1 profile domain-containing protein)
- goa-1 (Guanine nucleotide-binding protein G(o) subunit alpha)
- hrpa-2 (RRM domain-containing protein)
- ksr-1 (Kinase suppressor of Ras A)
- let-381 (Forkhead box protein F)
- let-70 (Ubiquitin-conjugating enzyme E2 2)
- lhpp-1 (Phospholysine phosphohistidine inorganic pyrophosphate phosphatase)
- lin-26 (Transcription factor lin-26)
- lin-3 (EGF-like domain-containing protein;Protein lin-3)
- lsy-2 (Zinc finger protein lsy-2)
- maea-1 (E3 ubiquitin-protein transferase MAEA)
- mdt-18 (Mediator of RNA polymerase II transcription subunit 18)
- mgl-1 (G-protein coupled receptors family 3 profile domain-containing protein;putative metabotropic glutamate receptor mgl-1)
- nuaf-6 (Phytoene synthase)
- orc-2 (Origin recognition complex subunit 2)
- pct-1 (Cyclin-dependent kinase 17)
- ptb-1 (RRM domain-containing protein)
- ptp-4A2 (TYR_PHOSPHATASE_2 domain-containing protein)
- R12E2.11 (Orotate phosphoribosyltransferase)
- rcan-1 (Calcipressin-like protein)
- rgs-1 (RGS domain-containing protein;Regulator of G-protein signaling rgs-1)
- rib-2 (Exostosin-like-3 homolog)
- sec-12 (WD_REPEATS_REGION domain-containing protein)
- sek-3 (mitogen-activated protein kinase kinase)
- shw-3 (BTB domain-containing protein)
- snap-1 (Alpha-soluble NSF attachment protein;C2H2-type domain-containing protein)
- sucl-1 (Succinate--CoA ligase)
- sur-6 (Serine/threonine-protein phosphatase 2A regulatory subunit sur-6)
- swt-5 (Sugar transporter SWEET)
- T10B5.4 (N-acetyltransferase domain-containing protein;aralkylamine N-acetyltransferase)
- tag-180 (VWFA domain-containing protein)
- twk-13 (Potassium channel domain-containing protein)
- twk-43 (Potassium channel domain-containing protein)
- twk-48 (Potassium channel domain-containing protein)
- unc-47 (Vesicular GABA transporter)
- unc-76 (MitMem_reg domain-containing protein;UNC-76)
- unc-97 (LIM domain-containing protein unc-97)
- vha-2 (V-type proton ATPase 16 kDa proteolipid subunit c 3)
- vhl-1 (von Hippel-Lindau tumor suppressor homolog)
- wht-1 (ABC transporter ATP-binding protein/permease wht-1)
- Y54G11A.9 (Core domain-containing protein)
- Y67D8C.9 (Aminopeptidase)
